Organism: Sus scrofa
Source: Gene Ontology annotations
Aspect: molecular function
Evidence codes: IEA electronic annotation

Genes annotated directly (2):
- PARP3 (poly(ADP-ribose) polymerase family member 3): enables, IEA
- PARP16 (poly(ADP-ribose) polymerase family member 16): enables, IEA

GO term: NAD+-protein-lysine ADP-ribosyltransferase activity
Catalysis of the reaction: L-lysyl-[protein] + NAD+ = H+ + N(6)-(ADP-D-ribosyl)-L-lysyl-[protein] + nicotinamide.
Identifier: GO:0140804
Parent terms: is a NAD+-protein mono-ADP-ribosyltransferase activity
